Organism: Homo sapiens
Source: Harmonizome dataset InterPro Predicted Protein Domain Annotations
Set type: protein domain
Association: protein-protein domain associations by sequence similarity to domain signatures
Measurement: association by computational motif search

Genes (10):
- AMFR (autocrine motility factor receptor)
- ASCC2 (activating signal cointegrator 1 complex subunit 2)
- AUP1 (AUP1 lipid droplet regulating VLDL assembly factor)
- CUEDC1 (CUE domain containing 1)
- CUEDC2 (CUE domain containing 2)
- N4BP2 (NEDD4 binding protein 2)
- SMARCAD1 (SNF2 related chromatin remodeling ATPase with DExD box 1)
- TAB2 (TGF-beta activated kinase 1 (MAP3K7) binding protein 2)
- TAB3 (TGF-beta activated kinase 1 (MAP3K7) binding protein 3)
- TOLLIP (toll interacting protein)

Gene set: Ubiquitin system component Cue
Link: https://www.ebi.ac.uk/interpro/entry/IPR003892
